Gene set: golgi
Organism: Homo sapiens
Source: Harmonizome dataset Phosphosite Textmining Biological Term Annotations
Set type: biological term
Association: protein-biological term associations by occurrence of biological term in abstracts of publications describing phosphosite on protein
Measurement: association by text-mining
A compound membranous cytoplasmic organelle of eukaryotic cells, consisting of flattened, ribosome-free vesicles arranged in a more or less regular stack. The Golgi apparatus differs from the endoplasmic reticulum in often having slightly thicker membranes, appearing in sections as a characteristic shallow semicircle so that the convex side (cis or entry face) abuts the endoplasmic reticulum, secretory vesicles emerging from the concave side (trans or exit face). In vertebrate cells there is usually one such organelle, while in invertebrates and plants, where they are known usually as dictyosomes, there may be several scattered in the cytoplasm. The Golgi apparatus processes proteins produced on the ribosomes of the rough endoplasmic reticulum; such processing includes modification of the core oligosaccharides of glycoproteins, and the sorting and packaging of proteins for transport to a variety of cellular locations. Three different regions of the Golgi are now recognized both in terms of structure and function: cis, in the vicinity of the cis face, trans, in the vicinity of the trans face, and medial, lying between the cis and trans regions. (Gene Ontology, GO_0005794)

Genes (103):
- PSEN1 (presenilin 1)
- GBF1 (golgi brefeldin A resistant guanine nucleotide exchange factor 1)
- GORASP2 (golgi reassembly stacking protein 2)
- ARFIP2 (ARF interacting protein 2)
- PI4KB (phosphatidylinositol 4-kinase beta)
- PKDCC (protein kinase domain containing, cytoplasmic)
- SPTLC1 (serine palmitoyltransferase long chain base subunit 1)
- PTK2B (protein tyrosine kinase 2 beta)
- PITPNB (phosphatidylinositol transfer protein beta)
- CTNNB1 (catenin beta 1)
- PRKCG (protein kinase C gamma)
- PTK2 (protein tyrosine kinase 2)
- CASQ1 (calsequestrin 1)
- HSP90B1 (heat shock protein 90 beta family member 1)
- PAK4 (p21 (RAC1) activated kinase 4)
- STMN2 (stathmin 2)
- PITPNM1 (phosphatidylinositol transfer protein membrane associated 1)
- SYK (spleen associated tyrosine kinase)
- PRKD1 (protein kinase D1)
- SRC (SRC proto-oncogene, non-receptor tyrosine kinase)
- GORASP1 (golgi reassembly stacking protein 1)
- MAPK14 (mitogen-activated protein kinase 14)
- DCTN1 (dynactin subunit 1)
- STMN1 (stathmin 1)
- PRH2 (proline rich protein HaeIII subfamily 2)
- MAPK1 (mitogen-activated protein kinase 1)
- LRP6 (LDL receptor related protein 6)
- MYC (MYC proto-oncogene, bHLH transcription factor)
- AQP2 (aquaporin 2)
- RAF1 (Raf-1 proto-oncogene, serine/threonine kinase)
- MAPK3 (mitogen-activated protein kinase 3)
- TNFRSF1A (TNF receptor superfamily member 1A)
- RGS19 (regulator of G protein signaling 19)
- MAPK8 (mitogen-activated protein kinase 8)
- PDE10A (phosphodiesterase 10A)
- BCL2 (BCL2 apoptosis regulator)
- STMN3 (stathmin 3)
- GDF9 (growth differentiation factor 9)
- PRKCE (protein kinase C epsilon)
- CORO7 (coronin 7)
- GPR15 (G protein-coupled receptor 15)
- WWOX (WW domain containing oxidoreductase)
- GSK3B (glycogen synthase kinase 3 beta)
- F3 (coagulation factor III, tissue factor)
- APP (amyloid beta precursor protein)
- GOLGA3 (golgin A3)
- ADAM17 (ADAM metallopeptidase domain 17)
- EIF2S1 (eukaryotic translation initiation factor 2 subunit alpha)
- BCAR1 (BCAR1 scaffold protein, Cas family member)
- PITPNA (phosphatidylinositol transfer protein alpha)
- CTBP1 (C-terminal binding protein 1)
- RAPGEF1 (Rap guanine nucleotide exchange factor 1)
- ACACA (acetyl-CoA carboxylase alpha)
- STK24 (serine/threonine kinase 24)
- GGA1 (golgi associated, gamma adaptin ear containing, ARF binding protein 1)
- NOS3 (nitric oxide synthase 3)
- NSFL1C (NSFL1 cofactor)
- CLTC (clathrin heavy chain)
- CAV1 (caveolin 1)
- KDELR1 (KDEL endoplasmic reticulum protein retention receptor 1)
- GSK3A (glycogen synthase kinase 3 alpha)
- EXOC7 (exocyst complex component 7)
- PXN (paxillin)
- DYNC1I1 (dynein cytoplasmic 1 intermediate chain 1)
- PSEN2 (presenilin 2)
- PLA2G4A (phospholipase A2 group IVA)
- SPACA1 (sperm acrosome associated 1)
- FURIN (furin, paired basic amino acid cleaving enzyme)
- DDI2 (DDI proteasomal shuttling factor 2)
- PRKCD (protein kinase C delta)
- GOLGA2 (golgin A2)
- BMP15 (bone morphogenetic protein 15)
- OSBP (oxysterol binding protein)
- MC1R (melanocortin 1 receptor)
- SEC14L2 (SEC14 like lipid binding 2)
- ATP7B (ATPase copper transporting beta)
- KCNJ1 (potassium inwardly rectifying channel subfamily J member 1)
- SCG5 (secretogranin V)
- STATH (statherin)
- STK26 (serine/threonine kinase 26)
- KRAS (KRas proto-oncogene, GTPase)
- USO1 (USO1 vesicle transport factor)
- PRKAA1 (protein kinase AMP-activated catalytic subunit alpha 1)
- DNM1 (dynamin 1)
- GKAP1 (G kinase anchoring protein 1)
- BACE1 (beta-secretase 1)
- CERT1 (ceramide transporter 1)
- GGA3 (golgi associated, gamma adaptin ear containing, ARF binding protein 3)
- VCPIP1 (valosin containing protein interacting protein 1)
- STXBP1 (syntaxin binding protein 1)
- SNCA (synuclein alpha)
- PCSK9 (proprotein convertase subtilisin/kexin type 9)
- FXYD1 (FXYD domain containing ion transport regulator 1)
- GJA1 (gap junction protein alpha 1)
- MAPK9 (mitogen-activated protein kinase 9)
- CD36 (CD36 molecule (CD36 blood group))
- VRK1 (VRK serine/threonine kinase 1)
- UBXN2B (UBX domain protein 2B)
- M6PR (mannose-6-phosphate receptor, cation dependent)
- MPZ (myelin protein zero)
- EZR (ezrin)
- GAPDH (glyceraldehyde-3-phosphate dehydrogenase)
- NPHP1 (nephrocystin 1)
